microRNA set: AAUCCUU
Species: Homo sapiens
Database: miEAA, miRBase Seed family mature

microRNAs (1):
hsa-miR-500a-5p
